Organism: Homo sapiens
Source: Enrichr library Rare Diseases GeneRIF ARCHS4 Predictions
Set type: genes associated with a disease
Resource: https://www.ncbi.nlm.nih.gov/gene/about-generif

Genes (200):
TFAP4 KLHL33 P2RX5-TAX1BP3 TMEM182 ZNF670-ZNF695 MYOZ3 SRL ABCA9 MYOM3 HYPK GK5 SYNPO2L CHRNB4 NXNL2 CACNA1S LDHAL6CP MCF2L2 ZBTB8B CKMT2 RPAP2 CCDC13 PDLIM3 OPA3 C8orf34 AP002962.1
JPH2 RP11-153M7.3 ALPK3 ADPRHL1 APOBEC2 FBXO15 RPL21 MIXL1 ADSS1 LHFPL5 NEB SPATA6L KCNC4 ELOB MMACHC RPS27L ARHGAP28 RP11-111M22.2 COMMD6 CSRP3 FAM47E LMOD2 SZT2 SLC36A2 NDUFA9
TERB1 ASB4 KCNE4 HERC2P5 ZNF471 SLC9A4 TEX9 AGBL1 MYL3 SAG POLR3K NDUFA2 GNRHR2 CRYBB2P1 RPP14 PRR19 FHL1 HSPB7 MYPN RP11-749H20.3 PRKG1 RP11-10O17.1 NOS1 INTU DMAC2L
TMEM192 FBXO40 PLIN5 TMEM38A PPP1R3A HERC2P4 ABCC9 TRIM54 UNC45B RPLP0P2 SMYD1 SLIRP XIRP2 TMA7 ELOC LRRC57 ZC3H11D GLIPR1L2 RP11-286N22.8 ACTN2 FITM1 TRAPPC3L TXLNB PCDHA4 SMCO1
ATP10B CMYA5 GEMIN6 RPL3L ACOT11 FAM221A C5AR2 SLC25A16 AL023806.1 ADAM32 DMD LRRC39 USHBP1 CCDC30 RP11-766F14.2 SYNPO2 CYP46A1 TMEM212 RILPL1 CFAP69 HTN1 FAM228B OBSCN TMC2 INO80C
C10orf71 RPL34 TOGARAM2 RP11-455G16.1 ZKSCAN3 SCN4A KLHL41 TTC7B SGCG RPS6KA5 NRAP KBTBD12 HERC2P8 HINFP SMTNL2 TACC2 NOPCHAP1 C2orf92 ASB11 NDUFA7 STYXL2 CYB5R5 AP4S1 TCAP ENO3
NPFFR1 RP11-307A17.2 FRK ART3 RYR1 RP5-1000K24.2 SRD5A1 CDKL5 TCAF2 TPH2 PKD1L2 CASQ1 AC000367.1 MYOM1 ZNF431 CCDC122 TRDN KLHL31 PTGES3L CMSS1 TCF23 PYGM TNNC1 AC008072.1 RP11-574M7.1
LDB3 XPNPEP3 RPL23P2 ASB3 MYOT OLA1P3 SHISA9 CCDC125 GLB1L3 EPPIN TRIM72 MTRFR MYOM2 LRRC2 BTNL9 SPRYD4 CCDC169 MYLK3 WTIP SLC35E3 ZNF793 FOXD4L5 UQCRB CA5A UQCR10

Set: Klippel Feil syndrome
